Carbamoyl-Phosphate Synthase I Deficiency Disease
Homo sapiens, Harmonizome dataset DisGeNET Gene-Disease Associations

Link: https://www.disgenet.org/browser/0/1/0/C0751753
Set type: disease
Association: gene-disease associations curated from genetic association studies
Measurement: genetic association by data aggregation from genome-wide association and other genetic association studies

Genes (18):
- ABCB11 (ATP binding cassette subfamily B member 11)
- ASL (argininosuccinate lyase)
- BTK (Bruton tyrosine kinase)
- CAT (catalase)
- CPS1 (carbamoyl-phosphate synthase 1)
- DHODH (dihydroorotate dehydrogenase (quinone))
- DMD (dystrophin)
- E2F1 (E2F transcription factor 1)
- FLAD1 (flavin adenine dinucleotide synthetase 1)
- FOXP3 (forkhead box P3)
- GLUL (glutamate-ammonia ligase)
- HMOX1 (heme oxygenase 1)
- MYD88 (MYD88 innate immune signal transduction adaptor)
- OTC (ornithine transcarbamylase)
- PTEN (phosphatase and tensin homolog)
- SERPINA1 (serpin family A member 1)
- SERPING1 (serpin family G member 1)
- UMPS (uridine monophosphate synthetase)
